# PCBP4

Organism: Homo sapiens
Source: miEAA, NPInter mature

microRNAs (23):
hsa-miR-1207-3p hsa-miR-1237-3p hsa-miR-1248 hsa-miR-138-2-3p hsa-miR-18a-3p hsa-miR-191-3p hsa-miR-1913 hsa-miR-199a-3p hsa-miR-199b-3p hsa-miR-222-3p hsa-miR-31-5p hsa-miR-3129-5p hsa-miR-3175 hsa-miR-3176 hsa-miR-323a-3p hsa-miR-324-3p hsa-miR-346 hsa-miR-371a-3p hsa-miR-4278 hsa-miR-486-3p hsa-miR-544a hsa-miR-572 hsa-miR-574-3p
